cholesterol binding
Caenorhabditis elegans, Gene Ontology annotations

Binding to cholesterol (cholest-5-en-3-beta-ol); the principal sterol of vertebrates and the precursor of many steroids, including bile acids and steroid hormones.

Identifier: GO:0015485
Parent terms: is a sterol binding; is a alcohol binding
Aspect: molecular function
Evidence codes: IBA biological aspect of ancestor; IDA direct assay; IEA electronic annotation; ISS sequence or structural similarity

Genes annotated directly (8):
- chup-1 (Cholesterol uptake protein 1): enables, IDA PMID:22479487
- grd-2 (Ground-like domain-containing protein): enables, ISS PMID:10523520
- mec-2 (Band 7 domain-containing protein;Mechanosensory protein 2): enables, IDA PMID:17079490
- nap-1 (Nucleosome assembly protein 1-like 1): enables, IDA PMID:23255046
- ncr-1 (NPC intracellular cholesterol transporter 1 homolog 1): enables, IBA
- ncr-2 (NPC intracellular cholesterol transporter 1 homolog 2): enables, IBA
- obr-3 (PH domain-containing protein): enables, IBA
- tag-340 (START domain-containing protein): enables, IEA
